Organism: Caenorhabditis elegans
Source: WormEnrichr library Coexpression Predicted GO Biological Process 2018
Set type: genes predicted for the term from their co-expression with genes already linked to it

Genes (146):
- nmrk-1 (Molybdopterin synthase catalytic subunit)
- ddl-3 (TPR_REGION domain-containing protein)
- epg-3 (Ectopic P granules protein 3;Transmembrane protein 49)
- nhr-80 (Nuclear hormone receptor family member nhr-80)
- trpp-8 (Trafficking protein particle complex subunit 8)
- hxk-2 (Phosphotransferase)
- coq-8 (Atypical kinase coq-8, mitochondrial)
- Y54E10A.11 (E3 ubiquitin-protein ligase listerin)
- Y70G10A.3 (Solute carrier organic anion transporter family member)
- sulp-2 (STAS domain-containing protein)
- ldp-1 (Lipid droplet localized protein)
- tsn-1 (Staphylococcal nuclease domain-containing protein 1)
- rhr-1 (Ammonium transporter AmtB-like domain-containing protein)
- sqv-6 (Xylosyltransferase sqv-6;protein xylosyltransferase)
- K08D8.5 (CUB-like domain-containing protein)
- ech-5 (Enoyl-CoA hydratase, mitochondrial)
- acly-2 (ATP-citrate synthase)
- coq-1 (All trans-polyprenyl-diphosphate synthase PDSS1)
- oatr-1 (putative ornithine aminotransferase, mitochondrial)
- gba-4 (Putative glucosylceramidase 4)
- F11F1.1 (DUF148 domain-containing protein;SXP/RAL-2 family protein Ani s 5-like cation-binding domain-containing protein)
- acox-1.4 (Acyl-coenzyme A oxidase acox-1.4)
- kynu-1 (Kynureninase)
- bckd-1B (2-oxoisovalerate dehydrogenase subunit beta, mitochondrial)
- gcn-1 (TOG domain-containing protein)
- AC3.5 (Aminopeptidase;Aminopeptidase-like protein AC3.5)
- glna-1 (glutaminase)
- B0303.11 (Solute carrier family 12 protein B0303.11)
- rpn-5 (PCI domain-containing protein)
- acly-1 (putative ATP-citrate synthase)
- iars-2 (isoleucine--tRNA ligase)
- ppgn-1 (AAA+ ATPase domain-containing protein)
- adt-2 (A disintegrin and metalloproteinase with thrombospondin motifs adt-2;Peptidase M12B domain-containing protein)
- vglu-3 (putative vesicular glutamate transporter vglu-3)
- vars-1 (valine--tRNA ligase)
- pgp-11 (P-GlycoProtein related)
- mppb-1 (Mitochondrial-processing peptidase subunit beta)
- hmt-1 (Heavy metal tolerance factor 1)
- vha-7 (V-type proton ATPase 116 kDa subunit a 4)
- grd-3 (Ground-like domain-containing protein)
- abhd-3.2 (AB hydrolase-1 domain-containing protein;Protein abhd-3.2)
- lgc-32 (Neurotransmitter-gated ion-channel ligand-binding domain-containing protein)
- acs-1 (Medium-chain acyl-CoA ligase ACSF2, mitochondrial)
- ears-1 (glutamate--tRNA ligase)
- gcp-2.1 (Glutamate carboxypeptidase 2 homolog)
- sec-23 (Protein transport protein SEC23)
- itr-1 (Inositol 1,4,5-trisphosphate receptor itr-1)
- C17B7.5 (PAW domain-containing protein)
- ego-1 (RNA-directed RNA polymerase)
- rpn-2 (26S proteasome non-ATPase regulatory subunit 1)
- Y7A5A.1 (Delta(24)-sterol reductase)
- K02F3.2 (putative calcium-binding mitochondrial carrier K02F3.2)
- rtel-1 (Regulator of telomere elongation helicase 1 homolog)
- dhcr-24 (Delta(24)-sterol reductase;Delta(24)-sterol reductase homolog dhcr-24)
- tpp-2 (Tripeptidyl-peptidase 2)
- pcp-2 (Peptidase S28)
- pgk-1 (putative phosphoglycerate kinase)
- cyp-33C9 (CYtochrome P450 family)
- C04E12.5 (PAW domain-containing protein)
- kin-16 (Receptor-like tyrosine-protein kinase kin-16)
- qns-1 (Glutamine-dependent NAD(+) synthetase;NAD/GMP synthase domain-containing protein)
- K12H4.7 (Putative serine protease K12H4.7)
- mars-1 (Methionine--tRNA ligase, cytoplasmic;tRNA-binding domain-containing protein)
- disl-2 (DIS3-like exonuclease 2)
- ubr-1 (E3 ubiquitin-protein ligase ubr-1)
- amt-1 (Putative ammonium transporter 1)
- col-42 (Nematode cuticle collagen N-terminal domain-containing protein)
- tbh-1 (Tyramine beta-hydroxylase)
- aagr-2 (P-type domain-containing protein)
- nduf-9 (NADH dehydrogenase)
- srdh-1 (L-serine deaminase)
- dhgd-1 (D-2-hydroxyglutarate dehydrogenase, mitochondrial)
- hpo-29 (N-alpha-acetyltransferase 16, NatA auxiliary subunit)
- tars-1 (Threonine--tRNA ligase, cytoplasmic;threonine--tRNA ligase)
- spl-1 (Sphingosine-1-phosphate lyase)
- T04A8.7 (1,4-alpha-glucan branching enzyme)
- T25B9.9 (6-phosphogluconate dehydrogenase, decarboxylating)
- R02F2.8 (Amino acid transporter transmembrane domain-containing protein)
- sptl-1 (Serine palmitoyltransferase 1)
- F35F10.1 (PAW domain-containing protein)
- T16G12.1 (Putative aminopeptidase-2)
- aagr-1 (P-type domain-containing protein)
- ppk-3 (1-phosphatidylinositol-3-phosphate 5-kinase)
- letm-1 (Mitochondrial proton/calcium exchanger protein)
- xpd-1 (General transcription and DNA repair factor IIH helicase subunit XPD)
- vha-6 (V-type proton ATPase 116 kDa subunit a 3)
- pph-5 (Serine/threonine specific protein phosphatases domain-containing protein;Serine/threonine-protein phosphatase 5)
- pod-2 (acetyl-CoA carboxylase;biotin carboxylase)
- tufm-2 (protein-synthesizing GTPase)
- gpi-1 (Glucose-6-phosphate isomerase)
- gba-1 (Putative glucosylceramidase 1)
- ipla-1 (Intracellular phospholipase A1)
- hrg-7 (Aspartic protease 10)
- spg-7 (AFG3-like protein spg-7)
- men-1 (Malic enzyme)
- haao-1 (3-hydroxyanthranilate 3,4-dioxygenase)
- haf-6 (ABC transporter ATP-binding protein;Mitochondrial potassium channel ATP-binding subunit)
- gly-3 (Polypeptide N-acetylgalactosaminyltransferase 3)
- wars-1 (Tryptophan--tRNA ligase, cytoplasmic)
- Y119D3B.14 (Tr-type G domain-containing protein)
- cogc-3 (Conserved oligomeric Golgi complex subunit 3;Conserved oligomeric Golgi complex subunit 3 C-terminal domain-containing protein)
- gmps-1 (putative GMP synthase)
- haf-3 (ABC transmembrane type-1 domain-containing protein)
- cyp-33C3 (CYtochrome P450 family)
- hsp-60 (Chaperonin homolog Hsp-60, mitochondrial;Heat shock protein 60)
- rme-8 (J domain-containing protein)
- pifk-1A (1-phosphatidylinositol 4-kinase;PhosphoInositide Four Kinase (PI-4 Kinase))
- pgm-1 (phosphoglucomutase (alpha-D-glucose-1,6-bisphosphate-dependent))
- uba-1 (E1 ubiquitin-activating enzyme)
- cra-1 (N-terminal acetyltransferase B complex subunit NAA25 homolog)
- Y54E2A.4 (Activating signal cointegrator 1 complex subunit 3;SEC63 domain-containing protein)
- vps-16 (Vacuolar protein sorting-associated protein 16 homolog)
- tat-3 (Phospholipid-transporting ATPase)
- eelo-2 (Peptidase M3A/M3B catalytic domain-containing protein)
- gsy-1 (Glycogen)
- Y37E11AM.3 (3-dehydrosphinganine reductase;3-ketodihydrosphingosine reductase)
- C01B10.3 (Endonuclease/exonuclease/phosphatase family protein)
- abcf-3 (ABC transporter domain-containing protein)
- kat-1 (Acetyl-CoA acetyltransferase homolog, mitochondrial)
- elo-6 (Long chain fatty acid elongase 6)
- tin-44 (putative mitochondrial import inner membrane translocase subunit tin-44)
- app-1 (Xaa-Pro aminopeptidase app-1)
- T05H10.1 (Ubiquitin carboxyl-terminal hydrolase 47)
- F44E7.4 (Insulin-degrading enzyme)
- pgp-3 (Multidrug resistance protein pgp-3)
- ctsa-1.1 (Serine carboxypeptidase ctsa-1.1)
- rpn-1 (26S proteasome non-ATPase regulatory subunit 2)
- cyp-34A8 (CYtochrome P450 family)
- skih-2 (Helicase SKI2W)
- spl-3 (sphinganine-1-phosphate aldolase)
- let-754 (Adenylate kinase)
- sart-3 (Spliceosome associated factor 3, U4/U6 recycling protein)
- atad-3 (ATPase family AAA domain-containing protein 3)
- msh-6 (DNA mismatch repair protein)
- cogc-1 (Conserved oligomeric Golgi complex subunit 1)
- T22D1.3 (CBS domain-containing protein;Inosine-5'-monophosphate dehydrogenase)
- tmem-135 (Transmembrane protein 135 homolog)
- vps-35 (Vacuolar protein sorting-associated protein 35)
- fars-1 (phenylalanine--tRNA ligase)
- erfa-3 (GTP-eEF1A C-terminal domain-containing protein;Tr-type G domain-containing protein)
- txt-11 (PAW domain-containing protein)
- sdha-2 (Succinate dehydrogenase)
- dhod-1 (Dihydroorotate dehydrogenase (quinone), mitochondrial)
- pmt-2 (Phosphoethanolamine N-methyltransferase 2)
- cyp-34A5 (CYtochrome P450 family)
- nuo-5 (NADH-ubiquinone oxidoreductase 75 kDa subunit, mitochondrial)

Set: misfolded or incompletely synthesized protein catabolic process (GO:0006515)
